# negative regulation of collecting lymphatic vessel constriction

Organism: Rattus norvegicus
Source: Gene Ontology annotations
Aspect: biological process
Evidence codes: IDA direct assay

Any process that stops, prevents or reduces the frequency, rate or extent of collecting lymphatic vessel constriction.

Genes annotated directly (1):
- Nppa (natriuretic peptide A): involved in, IDA PMID:23897233

Identifier: GO:1903815
Synonyms: down regulation of collecting lymphatic vessel constriction; down regulation of lymphatic vessel myogenic constriction; down-regulation of collecting lymphatic vessel constriction; down-regulation of lymphatic vessel myogenic constriction; downregulation of collecting lymphatic vessel constriction; downregulation of lymphatic vessel myogenic constriction
Parent terms: is a negative regulation of multicellular organismal process; is a regulation of collecting lymphatic vessel constriction
Regulates: negatively regulates collecting lymphatic vessel constriction
